# Duxbl1

Organism: Mus musculus
Source: miEAA, TransmiR Transcription factors precursor

microRNAs (72):
mmu-mir-1668 mmu-mir-92a-2 mmu-mir-19b-2 mmu-mir-344h-1 mmu-mir-350 mmu-mir-1933 mmu-mir-6998 mmu-mir-8107 mmu-mir-1896 mmu-mir-344h-2 mmu-mir-344-2 mmu-mir-7013 mmu-mir-6715 mmu-mir-101c mmu-mir-1927 mmu-mir-2861 mmu-mir-3961 mmu-mir-7650 mmu-mir-7a-2 mmu-mir-874 mmu-mir-190b mmu-mir-12186 mmu-mir-124b mmu-mir-700 mmu-mir-106a
mmu-mir-145a mmu-mir-1298 mmu-mir-5118 mmu-mir-3473b mmu-mir-6943 mmu-mir-3057 mmu-mir-6975 mmu-mir-3106 mmu-mir-698 mmu-mir-344d-3 mmu-mir-6351 mmu-mir-344e mmu-mir-344d-2 mmu-mir-677 mmu-mir-344c mmu-mir-3095 mmu-mir-7687 mmu-mir-30e mmu-mir-6900 mmu-mir-344d-1 mmu-mir-6957 mmu-mir-143 mmu-mir-7672 mmu-mir-3473d mmu-mir-363
mmu-mir-7646 mmu-mir-681 mmu-mir-30c-1 mmu-mir-3960 mmu-mir-18b mmu-mir-7070 mmu-mir-20b mmu-let-7c-2 mmu-mir-6994 mmu-mir-12196 mmu-mir-6920 mmu-let-7b mmu-mir-6965 mmu-mir-7678 mmu-mir-7011 mmu-mir-7042 mmu-mir-12182 mmu-mir-6541 mmu-mir-7018 mmu-mir-6236 mmu-mir-12198 mmu-mir-7235
